Relations of Homo sapiens TIGD7 in MSigDB transcription factor motif sets, through Pathway Commons

TIGD7 has its expression controlled by TCF3.